Disease: acquired immunodeficiency syndrome
Species: Mus musculus
Database: Rat Genome Database disease ontology annotations
Description: A Human immunodeficiency virus infectious disease that results in reduction in the numbers of CD4-bearing helper T cells below 200 per microliter of blood or 14% of all lymphocytes thereby rendering the subject highly vulnerable to life-threatening infections and cancers, has material basis in Human immunodeficiency virus 1 (Lentivirus humimdef1) or Human immunodeficiency virus 2 (Lentivirus humimdef2), which are transmitted by sexual contact, transmitted by transfer of blood, semen, vaginal fluid, pre-ejaculate, or breast milk, transmitted by congenital method, and transmitted by contaminated needles. Opportunistic infections are common in people with AIDS.
Identifier: DOID:635
Synonyms: acquired immune deficiency; Acquired Immune Deficiency Syndrome; Acquired Immuno Deficiency Syndrome; Acquired Immunodeficiency Syndromes; acquired immuno-deficiency syndromes; acquired immunologic deficiency syndrome
Parent terms: is a human immunodeficiency virus infectious disease; is a Slow Virus Diseases
Child terms with annotated genes: AIDS-Related Opportunistic Infections (3); AIDS-Related Complex (1); AIDS Dementia Complex (11); AIDS-Associated Nephropathy (8)
Evidence codes: IMP mutant phenotype; ISO sequence orthology

Genes annotated directly (23):
- Abcb1a (ATP-binding cassette, sub-family B member 1A): treatment, ISO PMID:23372834; ISO PMID:24517233
- Arhgap44 (Rho GTPase activating protein 44): disease progression, ISO PMID:21107268; ISO PMID:28069446
- Bst2 (bone marrow stromal cell antigen 2): ISO PMID:26885809
- Ccl4 (C-C motif chemokine ligand 4): ISO PMID:16773571
- Cd209d (CD209d antigen): disease progression, ISO PMID:17530998
- Cd4 (CD4 antigen): ISO PMID:16873198
- Cd40lg (CD40 ligand): treatment, IMP PMID:9499800
- Cd68 (CD68 antigen): ISO PMID:16873198
- Cd8a (CD8 subunit alpha): ISO PMID:16873198
- Ercc2 (excision repair cross-complementing rodent repair deficiency, complementation group 2): susceptibility, ISO PMID:20127180
- H2-Q1 (histocompatibility 2, Q region locus 1): susceptibility, ISO PMID:19030725
- Ido1 (indoleamine 2,3-dioxygenase 1): ISO PMID:32369456
- Ifna1 (interferon alpha 1): ISO from CTD PMID:9612607
- Ifng (interferon gamma): ISO from ClinVar; ISO from CTD PMID:9612607
- Igf2 (insulin-like growth factor 2): ISO PMID:11232005
- Il2 (interleukin 2): ISO from CTD PMID:9861562
- Kir3dl1 (killer cell immunoglobulin-like receptor, three domains, long cytoplasmic tail, 1): severity, ISO PMID:29461980
- Ncr1 (natural cytotoxicity triggering receptor 1): ISO PMID:27382604
- Ncr3-ps (natural cytotoxicity triggering receptor 3, pseudogene): ISO PMID:27382604
- Tnf (tumor necrosis factor): ISO PMID:8548330
- Tnfrsf1a (tumor necrosis factor receptor superfamily, member 1a): ISO PMID:8548330
- Tnfrsf1b (tumor necrosis factor receptor superfamily, member 1b): ISO PMID:8548330
- Vdr (vitamin D (1,25-dihydroxyvitamin D3) receptor): ISO from GAD PMID:15118671

Further genes annotated to more specific terms (22):
- Agtr1a (angiotensin II receptor, type 1a)
- Klrk1 (killer cell lectin-like receptor subfamily K, member 1)
- Oprm1 (opioid receptor, mu 1)
- Il1b (interleukin 1 beta)
- Gc (vitamin D binding protein)
- Notch4 (notch 4)
- Agtr2 (angiotensin II receptor, type 2)
- Insr (insulin receptor)
- Adrb2 (adrenergic receptor, beta 2)
- Bcl2 (B cell leukemia/lymphoma 2)
- Epo (erythropoietin)
- Nphs1 (nephrosis 1, nephrin)
- Tnfrsf8 (tumor necrosis factor receptor superfamily, member 8)
- Slc6a4 (solute carrier family 6 (neurotransmitter transporter, serotonin), member 4)
- Nefl (neurofilament, light polypeptide)
- Hp (haptoglobin)
- Pdgfb (platelet derived growth factor subunit B)
- Myh9 (myosin, heavy polypeptide 9, non-muscle)
- Egf (epidermal growth factor)
- Mtor (mechanistic target of rapamycin kinase)
- Irs1 (insulin receptor substrate 1)
- Npy (neuropeptide Y)
